Organism: Arabidopsis thaliana
Source: Gene Ontology annotations
Aspect: biological process
Evidence codes: IEA electronic annotation

Genes annotated directly: involved in, IEA (5):
- AT2G19920 (RNA-dependent RNA polymerase family protein)
- RDR6 (RNA-dependent RNA polymerase 6)
- RDR1 (RNA-dependent RNA polymerase 1)
- AT2G19930 (RNA-dependent RNA polymerase family protein)
- AT2G19910 (RNA-dependent RNA polymerase family protein)

Further genes annotated to more specific terms (2):
CHR40, RDR2

GO term: RNA-templated transcription
The synthesis of an RNA transcript from an RNA template.
Identifier: GO:0001172
Synonyms: transcription, RNA-dependent; transcription, RNA-templated
Parent terms: is a RNA biosynthetic process; part of gene expression
Child terms with annotated genes: siRNA transcription (2)
